# MAGE homology domain

Organism: Homo sapiens
Source: Harmonizome dataset InterPro Predicted Protein Domain Annotations
Set type: protein domain
Association: protein-protein domain associations by sequence similarity to domain signatures
Measurement: association by computational motif search

Genes (34):
- LOC100533997 (MAGEA10-MAGEA5 readthrough)
- MAGEA1 (MAGE family member A1)
- MAGEA10 (MAGE family member A10)
- MAGEA11 (MAGE family member A11)
- MAGEA12 (MAGE family member A12)
- MAGEA2B (MAGE family member A2B)
- MAGEA3 (MAGE family member A3)
- MAGEA4 (MAGE family member A4)
- MAGEA6 (MAGE family member A6)
- MAGEA8 (MAGE family member A8)
- MAGEA9 (MAGE family member A9)
- MAGEB1 (MAGE family member B1)
- MAGEB10 (MAGE family member B10)
- MAGEB16 (MAGE family member B16)
- MAGEB17 (MAGE family member B17)
- MAGEB18 (MAGE family member B18)
- MAGEB2 (MAGE family member B2)
- MAGEB3 (MAGE family member B3)
- MAGEB4 (MAGE family member B4)
- MAGEB5 (MAGE family member B5)
- MAGEB6 (MAGE family member B6)
- MAGEC1 (MAGE family member C1)
- MAGEC2 (MAGE family member C2)
- MAGEC3 (MAGE family member C3)
- MAGED1 (MAGE family member D1)
- MAGED2 (MAGE family member D2)
- MAGED4 (MAGE family member D4)
- MAGEE1 (MAGE family member E1)
- MAGEE2 (MAGE family member E2)
- MAGEF1 (MAGE family member F1)
- MAGEH1 (MAGE family member H1)
- NDN (necdin, MAGE family member)
- NSMCE3 (NSE3 component of SMC5/6 complex)
- TRO (trophinin)

Link: https://www.ebi.ac.uk/interpro/entry/IPR002190
